Phenotype: resistance to chemicals: increased (5-fluoroanthranilic acid)
Species: Saccharomyces cerevisiae S288C
Database: Saccharomyces Genome Database phenotype annotations
Parent terms: is a resistance to chemicals: increased

Genes whose perturbation gives this phenotype (5):
- TRP1 (phosphoribosylanthranilate isomerase TRP1): null, classical genetics PMID:10790693
- TRP2 (anthranilate synthase TRP2): null, classical genetics PMID:10790693
- TRP3 (bifunctional anthranilate synthase/indole-3-glycerol-phosphate synthase): null, classical genetics PMID:10790693
- TRP4 (anthranilate phosphoribosyltransferase): null, classical genetics PMID:10790693
- TRP5 (tryptophan synthase TRP5): null, classical genetics PMID:10790693
